Relations of Homo sapiens TNFAIP8L2 in MSigDB transcription factor motif sets, through Pathway Commons

TNFAIP8L2 has its expression controlled by ELF2; ETV4; FOXO4.